Compound: Capsaicin
Species: Homo sapiens
Database: DSigDB
Evidence: ChEMBL activity

Targets (2):
- CYP3A4 (cytochrome P450 family 3 subfamily A member 4): Potency 2511.9 nM
- ALDH1A1 (aldehyde dehydrogenase 1 family member A1): Potency 15848.9 nM; Potency 1995.3 nM
